GO term: protein transport to vacuole involved in ubiquitin-dependent protein catabolic process via the multivesicular body sorting pathway
Species: Xenopus tropicalis
Database: Gene Ontology annotations
Description: The process of directing proteins towards the vacuole that contributes to protein catabolism via the multivesicular body (MVB) pathway.
Identifier: GO:0043328
Synonyms: protein targeting to vacuole during ubiquitin-dependent protein breakdown via the MVB pathway; protein targeting to vacuole during ubiquitin-dependent protein degradation via the MVB pathway; protein vacuolar targeting during ubiquitin-dependent protein catabolic process via the MVB pathway; protein vacuolar targeting during ubiquitin-dependent protein catabolism via the MVB pathway; protein-vacuolar targeting during ubiquitin-dependent protein breakdown via the MVB pathway; protein-vacuolar targeting during ubiquitin-dependent protein degradation via the MVB pathway
Parent terms: is a intracellular protein transport; is a late endosome to vacuole transport via multivesicular body sorting pathway; is a protein localization to vacuole; is a establishment of protein localization to vacuole; part of ubiquitin-dependent protein catabolic process via the multivesicular body sorting pathway
Aspect: biological process
Evidence codes: IBA biological aspect of ancestor; IEA electronic annotation

Genes annotated directly (1):
- vps36 (vacuolar protein sorting 36 homolog): acts upstream of or within, IEA | involved in, IBA

Genes annotated directly: involved in, IBA (5):
- vps25 (vacuolar protein sorting 25 homolog)
- ptpn23 (protein tyrosine phosphatase, non-receptor type 23)
- vps28 (vacuolar protein sorting 28 homolog)
- snf8 (SNF8, ESCRT-II complex subunit)
- stam (signal transducing adaptor molecule)
